Organism: Drosophila melanogaster
Source: Alliance of Genome Resources curated wild-type expression

Genes expressed here (1):
- gsb-n (gooseberry-neuro): (embryonic stage 16, in situ reporter) PMID:23886579

Further genes annotated to more specific terms (5):
unc-5, stan, trol, CadN, tj

Structure: larval abdominal intersegmental nerve
Larval intersegmental nerve of a larval abdominal segment. These are only found in segments A1-7, as A8 and A9 do not have separate segmental and intersegmental nerves (Campos-Ortega and Hartenstein, 1997). It has two roots; an anterior root that is formed by neurons of the anteriorly adjacent neuromere, and a posterior root, that is formed by neurons of the same neuromere as the nerve (Campos-Ortega and Hartenstein, 1997). These roots converge and fuse shortly before leaving the ventral nerve cord (Campos-Ortega and Hartenstein, 1997). Proximally it shares a glial sheath with the segmental nerve before branching from it at the ventral edge of the ventral oblique muscles (Campos-Ortega and Hartenstein, 1997). It then runs dorsally, anterior to the segmental nerve (Campos-Ortega and Hartenstein, 1997). It has two ventral motor branches, ISNb and ISNd, which innervate the ventral lateral and ventral oblique muscles, respectively, and a lateral sensory branch that penetrates the lateral transverse muscle fibers to reach the lateral sensory cluster (Campos-Ortega and Hartenstein, 1997). Further dorsally, upon entering the dorsal muscle group, it splits to form an externally directed sensory branch connected to the dorsal sensory cluster, and an internally directed branch which carries efferent axons to the dorsal musculature (Campos-Ortega and Hartenstein, 1997).
Identifier: FBbt:00002319
Synonyms: larval abdominal anterior fascicle; larval abdominal ISN; larval intersegmental nerve of A1-7
Parent terms: is a larval intersegmental nerve; is a larval abdominal nerve; part of larval abdominal segment A1-7
Child terms with annotated genes: larval intersegmental nerve branch ISNb of A1-7 (5); larval intersegmental nerve branch ISNd of A1-7 (1)
